N-acetyl-beta-D-glucosaminide beta-(1,3)-galactosyltransferase activity
Danio rerio, Gene Ontology annotations

Catalysis of the reaction: an N-acetyl-beta-D-glucosaminyl derivative + UDP-alpha-D-galactose = a beta-D-galactosyl-(1->3)-N-acetyl-beta-D-glucosaminyl derivative + H+ + UDP.

Identifier: GO:0008499
Synonyms: UDP-Gal:beta-GlcNAc beta-1,3-galactosyltransferase activity; UDP-galactose beta-N-acetylglucosamine beta-1,3-galactosyltransferase activity; UDP-galactose:beta-N-acetylglucosamine beta-1,3-galactosyltransferase activity
Parent terms: is a UDP-galactosyltransferase activity; is a beta-1,3-galactosyltransferase activity
Aspect: molecular function
Evidence codes: IBA biological aspect of ancestor

Genes annotated directly (3):
- b3galt10.2: enables, IBA
- b3galt1a (beta-1,3-galactosyltransferase 1a): enables, IBA
- im:7160088 (im:7160088): enables, IBA
